microRNA set: Rho-dependent protein serine/threonine kinase activity (GO:0072518)
Species: Homo sapiens
Database: miEAA, GO Annotations indirect mature

microRNAs (55):
hsa-miR-584-3p, hsa-miR-625-3p, hsa-miR-30d-5p, hsa-miR-5011-5p, hsa-miR-135a-5p, hsa-miR-145-5p, hsa-miR-138-5p, hsa-miR-4662a-5p, hsa-miR-574-5p, hsa-miR-4495, hsa-miR-146a-5p, hsa-miR-548g-5p, hsa-miR-506-3p, hsa-miR-335-5p, hsa-miR-6867-5p, hsa-miR-4455, hsa-miR-30c-5p, hsa-miR-340-5p, hsa-miR-379-3p, hsa-miR-139-5p, hsa-miR-511-3p, hsa-miR-548f-5p, hsa-miR-548aj-5p, hsa-miR-148a-3p, hsa-miR-300,
hsa-miR-515-5p, hsa-miR-30a-5p, hsa-miR-4753-5p, hsa-miR-30b-5p, hsa-miR-6507-5p, hsa-miR-5695, hsa-miR-4789-5p, hsa-miR-203a-3p, hsa-miR-519e-5p, hsa-miR-519d-5p, hsa-miR-1468-3p, hsa-miR-200b-3p, hsa-miR-6768-3p, hsa-miR-190a-3p, hsa-miR-548x-5p, hsa-miR-411-3p, hsa-miR-124-3p, hsa-miR-142-3p, hsa-miR-584-5p, hsa-miR-3688-3p, hsa-miR-548aw, hsa-miR-200c-3p, hsa-miR-30e-5p, hsa-miR-5007-3p, hsa-miR-380-3p,
hsa-miR-144-5p, hsa-miR-148b-3p, hsa-miR-1277-5p, hsa-miR-126-3p, hsa-miR-5093
